THAP12 (THAP domain containing 12)
Homo sapiens, ChEA3 tissue library, heart

Content: genes co-expressed with the factor in samples of this tissue

Co-expressed genes (300):
WDR48, ZFP62, PPP4R3A, SF3B1, CCNT2, ZBTB33, DCLRE1A, NUDT21, PRP4K, POLR2B, VPS54, SPIN1, ZNF84, ZNF146, USP1, NBN, CGGBP1, RYK, IFT88, MAPK8, KMT5B, AASDH, WDR35, U2SURP, ZW10,
ICE1, LRRC40, PPWD1, RBAK, EPC2, TPP2, CDC23, ZNF33A, KBTBD2, MTNAP1, HNRNPR, SMARCAD1, GUF1, ZNF518B, GPBP1, ZNF606, ZDHHC17, TOP2B, ELMOD2, PRPF39, NUP58, SMAD5, UBTD2, THUMPD1, CMTR2,
SAXO6, ZBTB26, ATL2, SEPTIN10, SACM1L, SIKE1, ZNF12, XPO1, KIAA1143, LRPPRC, ZSCAN26, PIK3R4, NHLRC3, SUDS3, RP11-382A20.3, RAD21, ZSCAN12, LRP6, ZNF627, RBM27, ZFR, ZNF501, ICE2, XRCC5, RCBTB1,
OTUD3, TIA1, KCTD3, IREB2, ZNF823, ADGRL2, ZNF443, ASNSD1, TAF9B, MAP3K7, ZBTB34, ZNF432, FIGNL1, ZNF594, TOPBP1, ANGEL2, DDX50, EXOC5, ETAA1, WDR75, ATF2, RRP15, CASD1, POGLUT3, SRBD1,
EIF2A, INTS2, FUBP1, ETNK1, RANBP2, CEP57, FMR1, PPP4R1, VEZT, MAP2K4, STAG1, ZFYVE9, DEK, SMU1, ZBED8L, CEP162, ZNF266, ZNF329, PDIK1L, TCF12, CUL2, RBM12, ARMCX5, MATR3, PJA2,
BBS10, ZNF644, CNOT6, CRNKL1, ZNF776, PAN3, ZNF33B, PNRC2, FANCL, GEN1, RBM26, MBTD1, NCBP1, ZNF180, ZFYVE16, ZSCAN9, PDS5B, EXOC1, ARHGAP12, ACTL6A, TRMT11, TTC17, TADA1, CAPN7, ZBTB6,
PIBF1, ZNF138, CPSF6, ZNF740, WDR5B, DCPH1, EIF4G2, MIS18BP1, RNF170, BMPR1A, THOC1, EFCAB7, ZNF507, MEX3C, PWWP2A, EIF5, TNKS, ZNF623, POGK, PRORP, YME1L1, PRMT3, ULK2, WAPL, ZMYM4,
ZMYM5, HAT1, CKAP5, YOD1, YTHDC1, MIS12, ZNF510, TPR, ZMYM1, MIB1, SOCS4, TP53BP1, COG3, LANCL1, DESI2, ESCO1, VMA21, DHX9, STT3B, HNRNPH1, PALS1, LZIC, KLHL23, LARS1, PGBD1,
SLC30A6, KLHL9, N4BP1, BRD8, ZBTB1, BCLAF1, PMS1, DMTF1, ANP32E, DHX40, ATF7IP, ZNF614, MLH3, SNX4, MED23, ERI2, DZIP3, TMED8, TFAM, MAN1A2, AP3M2, WTAP, MED17, ZNF480, SELENOI,
CCDC14, CWC22, APAF1, SLC40A1, NEDD1, IPO8, UTP14C, SEPSECS, MAGI3, AGPS, METTL18, PKN2, GXYLT1, NUP153, FBXO34, GDI2, IPO7, ZNF770, BLOC1S5, MIER3, MSANTD4, PANK3, SLX4IP, TTI1, TTC14,
ZSCAN29, MSL2, RNGTT, CEP290, BAG5, BAZ1B, SS18, ZNF616, KCTD6, ARID4B, TRNT1, SEC24B, ING3, POLR2D, ABRAXAS2, KIAA1586, DENND11, ZKSCAN4, ZNF664, CDC42, CNOT7, KLHL15, IARS2, NUP35, ARMC8,
MANEA, GORAB, PCGF6, HECTD2, RPAP3, EIF2S1, PURB, RMI1, WDR19, FNBP1L, ARFGEF1, SMC3, ETV3, VPS35, ZNF207, ZNF35, DDX42, TARBP1, ARGLU1, RNF138, SUCO, SMC5, RBBP4, LRRCC1, USP7
